Organism: Homo sapiens
Source: Enrichr library Rare Diseases AutoRIF Gene Lists
Set type: genes associated with a disease
Resource: https://amp.pharm.mssm.edu/geneshot/

Genes (52):
- ABO (ABO, alpha 1-3-N-acetylgalactosaminyltransferase and alpha 1-3-galactosyltransferase)
- ALDOB (aldolase, fructose-bisphosphate B)
- ALMS1 (ALMS1 centrosome and basal body associated protein)
- ARL6 (ARF like GTPase 6)
- BBIP1 (BBSome interacting protein 1)
- BBS1 (Bardet-Biedl syndrome 1)
- BBS10 (Bardet-Biedl syndrome 10)
- BBS12 (Bardet-Biedl syndrome 12)
- BBS2 (Bardet-Biedl syndrome 2)
- BBS4 (Bardet-Biedl syndrome 4)
- BBS5 (Bardet-Biedl syndrome 5)
- BBS7 (Bardet-Biedl syndrome 7)
- CAD (carbamoyl-phosphate synthetase 2, aspartate transcarbamylase, and dihydroorotase)
- CCR5 (C-C motif chemokine receptor 5)
- CDH23 (cadherin related 23)
- CEL (carboxyl ester lipase)
- CFAP418 (cilia and flagella associated protein 418)
- DCC (DCC netrin 1 receptor)
- EEF1A1 (eukaryotic translation elongation factor 1 alpha 1)
- EPAS1 (endothelial PAS domain protein 1)
- ERG (ETS transcription factor ERG)
- EXOC7 (exocyst complex component 7)
- FLOT1 (flotillin 1)
- HP (haptoglobin)
- IFT122 (intraflagellar transport 122)
- IFT172 (intraflagellar transport 172)
- IFT27 (intraflagellar transport 27)
- KRT18 (keratin 18)
- LEP (leptin)
- MKKS (MKKS centrosomal shuttling protein)
- MT-ATP6 (mitochondrially encoded ATP synthase 6)
- MT-ATP8 (mitochondrially encoded ATP synthase 8)
- MYO7A (myosin VIIA)
- NR0B1 (nuclear receptor subfamily 0 group B member 1)
- OCRL (OCRL inositol polyphosphate-5-phosphatase)
- PALM (paralemmin)
- PAX2 (paired box 2)
- PCDH15 (protocadherin related 15)
- PKD2 (polycystin 2, transient receptor potential cation channel)
- PKHD1 (PKHD1 ciliary IPT domain containing fibrocystin/polyductin)
- PMM1 (phosphomannomutase 1)
- PMM2 (phosphomannomutase 2)
- POLE (DNA polymerase epsilon, catalytic subunit)
- POLI (DNA polymerase iota)
- PTH1R (parathyroid hormone 1 receptor)
- SDCCAG8 (SHH signaling and ciliogenesis regulator SDCCAG8)
- TRH (thyrotropin releasing hormone)
- TRIM32 (tripartite motif containing 32)
- TRIO (trio Rho guanine nucleotide exchange factor)
- TTC8 (tetratricopeptide repeat domain 8)
- USH1C (USH1 protein network component harmonin)
- USH2A (usherin)

Gene set: Hypogonadism retinitis pigmentosa
